Organism: Homo sapiens
Source: ChEA3 tissue library, other lower GI
Content: genes co-expressed with the factor in samples of this tissue

Co-expressed genes (300):
PCED1A, RHOT2, NSMF, VARS2, GDI1, SMPD4, ARHGAP33, TAF1C, PLEKHG5, AGAP3, NDUFV1, ZFTRAF1, MXD4, SRRT, PPP1R12C, SF1, FAAP100, AP2M1, OBSL1, CXXC1, LGALS3BP, NPEPL1, ACAP3, NXF1, TRMT2A,
RXRB, GIGYF1, UCKL1, ZBTB48, PTPN23, BRAT1, PARP10, ARFGAP1, PPP5C, NRBP1, SNRNP70, LRRC14, KAT2A, LMF2, CD81, MAN1B1, OTUD5, CIRBP, DCTN1, NFATC4, RING1, SLC26A10P, PTOV1, PTMS, TRAF7,
MEN1, SHFL, SAFB, TMEM94, CTDSP1, MICAL1, BTBD2, PIGQ, NAT9, NLGN2, CORO6, ERF, CPXM1, GTPBP6, TMEM259, RPL12, PSMD3, CSNK1E, BAP1, CYBC1, INTS11, FKBP8, CST3, EGLN2, FHOD1,
CAPN1, SLC39A13, MAEA, EVL, EML3, MBD6, PHLDB1, GAA, LZTR1, PUF60, LAMC3, PLA2G6, PCBP4, DCTN2, SLC27A3, STK25, CNOT3, TUFM, PHB2, SEPTIN5, UBXN6, RNF40, FLOT1, PRKCSH, TYK2,
SF3B2, POLDIP3, ZDHHC8, NELFB, RNH1, BAX, CDK10, CLCN7, RPS3, SORBS3, AP2A1, CD2BP2, NOC2L, ADAMTS10, UBE2M, U2AF2, TRIP10, SUPT5H, MYBBP1A, ARHGDIA, CNTROB, UBTF, RPS11, RASSF1, SLC35A4,
PABPN1, PDLIM1, NDOR1, SGSM3, TMEM198B, RGL2, ATN1, GTF3C5, MAPK8IP3, MAP3K6, RPL18A, ARFRP1, REXO1, MRPS34, STX4, FAM3A, DHX30, C11orf68, TNPO2, TBC1D9B, CDC42EP4, TPI1, BMP1, UBALD1, CLASRP,
OGFR, ATG9A, PPIB, SAMD1, TPCN1, COL18A1, TNS2, SGSH, STRN4, RHBDF1, TAF6, GNL1, UNC45A, EMD, PLXND1, FAM193B, DLG4, RPL7A, INO80E, GIT1, TBX2, SMARCD2, PGAP3, NISCH, FASTK,
MLF2, BAG6, EIF3B, ABHD17A, SCAF1, PSMD2, DDX39B, MED16, PPAN, ACTR1B, IFFO1, USP5, RBCK1, SKIC2, SPATA20, APEX1, CTB-50L17.10, PACS2, CIZ1, PFKL, KAT5, SEMA4C, RFNG, PRRT2, TLE5,
FTSJ3, CD151, ZGPAT, LAMB2, PRR14, CEP164, SGTA, SLC44A2, EIF4H, SLC25A6, PKN1, CAMKK1, C1R, FHIP2B, CSNK1G2, IRF3, CHRD, RPS6KA4, CCDC9, QTRT1, RPL3, AUP1, ROGDI, TSC22D4, GUK1,
CDC37, SCAP, APOE, PES1, MYC, GPS1, ANAPC2, CRTC1, RHOC, ABCF3, CCT7, ARPC4, NCLN, PRMT1, RANBP10, BIN1, FBLIM1, USP36, ADAMTSL4, CD99, USP21, GYS1, UBA1, OAZ1, PLCD1,
MED15, AP5Z1, PLD2, VARS1, ACTR1A, POLD2, SYNGAP1, RAB11B, PNPLA7, TAB1, RPS18, COASY, TUBGCP6, GGA3, ATF6B, CDIPT, PSMC5, TMEM129, NDUFS2, ARF1, AAMP, ULK1, PKD1, FKBP1A, NUMBL,
PITPNM1, PTBP1, HDAC10, SELENOO, FPGS, TSPYL2, MYO1C, LONP1, LCAT, HPS1, TRIM28, POLR2E, LTBP4, CHMP1A, RAB3IL1, WDR6, POFUT2, ADAM33, TBC1D17, CASKIN2, CLK2, KRABD3, TRMT61A, MED24, EEF1D

Transcription factor: CENPT (centromere protein T)
